Organism: Schizosaccharomyces pombe
Source: Gene Ontology annotations
Aspect: molecular function
Evidence codes: IEA electronic annotation

Genes annotated directly (1):
- dis3 (3'-5' exoribonuclease subunit Dis3): enables, IEA

Further genes annotated to more specific terms (96):
tfg1 tfa2 atg11 tpr1 dbl4 atg101 ptb1 mtr10 dre4 SPOM_SPBC557.05 spt4 crm1 vam6 kap123 ipa1 rga4 SPOM_SPAC644.13C pcf11 sro7 cdc73 leo1 clg1 SPOM_SPAC25B8.08 pas1 cdc48
cdt1 mug109 cpc2 vph1 dna2 seb1 rna1 rho4 cnb1 rho1 gid1 cdc37 sds3 rho3 yip5 gcs2 rga6 any1 rga3 any2 fus1 cdc12 itt1 mog1 rho5
mpr1 kap114 hba1 cul1 rid1 kap113 SPOM_SPAC6B12.13 cdc42 cul4 cul3 SPOM_SPAC1B3.02C aly2 nxt2 vps901 ekc1 nmd5 kap109 prf1 rhn1 bet4 dsc5 psl1 aly1 yip3 paf1
los1 maf1 rud3 rod1 cbs2 rtr1 ceg1 cap1 aly3 for3 skb5 dsc2 rho2 amk2 muk1 pct1 cgs1 dep1 pmt3 kap95 mug170

GO term: enzyme binding
Binding to an enzyme, a protein with catalytic activity.
Identifier: GO:0019899
Parent terms: is a protein binding
Child terms with annotated genes: adenylate cyclase binding (1); kinase binding (19); phosphatase binding (3); glutamate-cysteine ligase catalytic subunit binding (1); histone deacetylase binding (2); ubiquitin-like protein ligase binding (15); ubiquitin-like protein conjugating enzyme binding (3); GTPase binding (34); ATPase binding (1); RNA polymerase binding (17); DNA polymerase binding (1)
